Blood Platelets
Homo sapiens, miEAA, miRWalk Organs mature

microRNAs (22):
- hsa-let-7a-5p
- hsa-let-7c-3p
- hsa-let-7c-5p
- hsa-let-7d-3p
- hsa-let-7d-5p
- hsa-let-7e-3p
- hsa-let-7e-5p
- hsa-let-7f-5p
- hsa-let-7g-3p
- hsa-let-7g-5p
- hsa-let-7i-3p
- hsa-let-7i-5p
- hsa-miR-10a-5p
- hsa-miR-130a-3p
- hsa-miR-146b-3p
- hsa-miR-151a-5p
- hsa-miR-28-5p
- hsa-miR-520a-3p
- hsa-miR-520b-3p
- hsa-miR-520e-3p
- hsa-miR-708-3p
- hsa-miR-98-5p
